Organism: Homo sapiens
Source: Enrichr
Each entry lists genes mapped to variants associated with a trait.

## INCIDENT ATRIAL FIBRILLATION
Genes: NEURL1, ZFHX3, SYNPO2L, KCNN3, PITX2

## PLASMA RENIN ACTIVITY LEVELS
Genes: TXNDC11, SNN, XIRP2, GHR, TENM3, KNG1, KLKB1

## BODY FAT PERCENTAGE VARIANCE
Genes: LYPLAL1, HLA-B, FTO, CCNL1, GRB14

## NONALCOHOLIC STEATOHEPATITIS
Genes: LEPR, HSD17B13, SUGP1, GCKR, PNPLA3, TM6SF2

## RED BLOOD CELL DENSITY IN SICKLE CELL ANEMIA
Genes: RABEP1, VSIG8, PTPN3, SORCS2, THSD4, KLHL30, MUC4

## TANDEM GAIT
Genes: KIF14, KLK2, MANSC1, LRP6, GPHN, GNAL

## SHIGELLA-ASSOCIATED DIARRHEA
Genes: DRAM1, MYLK4, YME1L1, PDE4D, CYTH3, RIOK1

## TRIACYLGLYCEROL 56:6 LEVELS
Genes: MACROD1, ABTB3, FADS1, FADS2, PNPLA3, DUS1L

## MGMT METHYLATION IN SMOKERS
Genes: TTBK2, STARD9, ABCA6, ABCA10, UBR1, MGMT, CDAN1

## IMMUNOGLOBULIN A VASCULITIS
Genes: FIGN, STC2, HLA-DQB1, GRB14, HLA-DQA1

## FRONTOTEMPORAL DEMENTIA WITH GRN MUTATION (AGE AT ONSET)
Genes: COL28A1, RRBP1, ST18, JAG1, STMN2

## NON-OBSTRUCTIVE AZOOSPERMIA
Genes: PRMT6, MMEL1, HLA-DRA, PEX10, SOX5

## TESTICULAR GERM CELL CANCER
Genes: CLPTM1L, ATF7IP, KITLG, DMRT1, TERT, SPRY4

## INSULIN-LIKE GROWTH FACTORS
Genes: RPA3, SPOCK2, FOXO3, TNS3, SORCS2, IGFBP3, IGFALS, NUBP2

## ATRIOVENTRICULAR CONDUCTION
Genes: FAS, ANKRD46, RNF19A, CH25H, SCN10A

## INSOMNIA (CAFFEINE-INDUCED)
Genes: NEDD4L, MTUS2, P2RY2, MTNR1B, PRIMA1

## NEUROMYELITIS OPTICA
Genes: C4B, HLA-C, C4A, HLA-B, HLA-DQB1, HLA-DRB1, HLA-DQA1

## SERUM PROTEIN LEVELS (SST2)
Genes: IL36R, PKN2, DENND1B, APCDD1, IL1R1, IL33R, SLC9A4, IL18RAP

## TYPE 1 DIABETES NEPHROPATHY
Genes: MCTP2, COQ5, ERBB4, RGMA, AFF3, RNF10

## BREAST CANCER (EARLY ONSET)
Genes: SLC4A7, MAP3K1, FGFR2, TOX3, CCND1

## EXHALED NITRIC OXIDE OUTPUT
Genes: EYS, MUC15, SLC5A12, LUZP2, ANO3

## EXHALED NITRIC OXIDE LEVELS
Genes: EYS, MUC15, SLC5A12, LUZP2, ANO3

## INFLUENZA A (H1N1) SEVERITY
Genes: NAALADL2, TAFA2, SLC35F4, MAML2, GUCY1A1, PRAG1, ZFYVE28

## PEDIATRIC NON-ALCOHOLIC FATTY LIVER DISEASE ACTIVITY SCORE
Genes: SAMM50, NGF, TRAPPC9, PTPRU, PNPLA3, PARVB, DCLK1

## DYSMENORRHEIC PAIN SEVERITY
Genes: IL37, IL1B, IL1A, NGF, CKAP2L

## TOOTH AGENESIS
Genes: ASCL5, FOXI3, WNT10A, CACNA1S, ARHGAP15

## NUMERICAL COGNITIVE ABILITY
Genes: CNOT4, PRR16, GALNT15, SNX29, DSP

## MEAN AREA OF CAROTID PLAQUE
Genes: SLC22A5, MECR, TMEM200B, SRSF4, CRPPA, PTPRU, IRF1

## LIPID OR LIPOPROTEIN LEVELS
Genes: LPA, APOB, FAAH, ZPR1, CETP, APOE

## VIGOROUS PHYSICAL ACTIVITY
Genes: MYOM3, EXOC4, CADM2, FOXO3, NEGR1, CTBP2, APOE, DPY19L1

## SUPRAMARGINAL GYRUS VOLUME
Genes: PRORP, CRACDL, UPB1, MS4A12, NEK1

## TOTAL TRIGLYCERIDES LEVELS
Genes: ANGPTL4, HIF3A, ANGPTL3, GCKR, LPL, PNPLA3, APOA1, MLXIPL

## CORRECTED INSULIN RESPONSE
Genes: HHEX, GRB10, ANK1, MTNR1B, CDKAL1

## TWO-HOUR GLUCOSE CHALLENGE
Genes: ADCY5, GIPR, TCF7L2, VPS13C, GCKR

## NEUROBLASTOMA
Genes: LIN28B, LMO1, BARD1, HACE1, HSD17B12

## BLACK VS. BLOND HAIR COLOR
Genes: SLC24A4, IRF4, EXOC2, SLC45A2, OCA2, HERC2

## METABOLITE LEVELS (5-HIAA)
Genes: AFDN, KIF25, WWOX, SMG6, SRR, PCSK5, ARHGAP32, TP53AIP1

## BLOND VS. BROWN HAIR COLOR
Genes: SLC24A4, KITLG, TPCN2, MC1R, OCA2

## COGNITIVE TEST PERFORMANCE
Genes: POLR3B, TARBP1, RFX4, NCAPD3, PPM1E, DIRAS2

## RETINAL ARTERIOLAR CALIBER
Genes: MEF2C, MFSD11, SRSF2, TMEM161B, MXRA7, JMJD6


Collection: GWAS Catalog 2025
